U6atac snRNP
Gallus gallus, Gene Ontology annotations

A ribonucleoprotein complex that contains small nuclear RNA U6atac, the Lsm2-8 heptameric ring complex, as well as several proteins that are unique to the U6atac snRNP, most of which remain associated with the U6atac snRNA both while the U6atac snRNP is free or assembled into the U4atac/U6atac snRNP or into a series of spliceosomal complexes.

Identifier: GO:0005691
Synonyms: snRNP U6atac
Parent terms: is a spliceosomal snRNP complex
Aspect: cellular component
Evidence codes: IEA electronic annotation

Genes annotated directly (1):
- SART3 (squamous cell carcinoma antigen recognized by T-cells 3): colocalizes with, IEA

Complexes and other annotated entities (1):
- GGN28 snRNA: part of, IEA
